developmental and epileptic encephalopathy 83
Danio rerio, Alliance of Genome Resources disease annotations

A developmental and epileptic encephalopathy characterized by onset in the first days or months of life of frequent, usually refractory, seizures and profoundly impaired development that has material basis in homozygous or compound heterozygous mutation in the UGP2 gene on chromosome 2p15.

Identifier: DOID:0112218
Synonyms: Barakat-Perenthaler syndrome; DEE83; early infantile epileptic encephalopathy 83; EIEE83
Parent terms: is a early infantile epileptic encephalopathy; is a autosomal recessive disease; is a developmental and epileptic encephalopathy
Evidence codes: IEA electronic annotation

Associated genes (2):
- ugp2a (UDP-glucose pyrophosphorylase 2a): implicated via orthology, IEA based on UGP2 (Hsa)
- ugp2b (UDP-glucose pyrophosphorylase 2b): implicated via orthology, IEA based on UGP2 (Hsa)
